Organism: Mus musculus
Source: MSigDB 2026.2.Mm, Mammalian Phenotype Ontology

Members (24):
- Agr2 (anterior gradient 2)
- Atp4a (ATPase, H+/K+ exchanging, gastric, alpha polypeptide)
- Atp4b (ATPase, H+/K+ exchanging, beta polypeptide)
- Car9
- Cckbr (cholecystokinin B receptor)
- Cldn18 (claudin 18)
- Ezr (ezrin)
- Foxl1 (forkhead box L1)
- Gast (gastrin)
- Hrh2 (histamine receptor H2)
- Kcne2 (potassium voltage-gated channel, Isk-related subfamily, gene 2)
- Kcnq1 (potassium voltage-gated channel, subfamily Q, member 1)
- Mcoln1 (mucolipin 1)
- Nkx6-3 (NK6 homeobox 3)
- Ocln (occludin)
- Runx3 (runt related transcription factor 3)
- Slc26a9 (solute carrier family 26, member 9)
- Slc4a2 (solute carrier family 4 (anion exchanger), member 2)
- Slc9a2 (solute carrier family 9 (sodium/hydrogen exchanger), member 2)
- Slc9a4 (solute carrier family 9 (sodium/hydrogen exchanger), member 4)
- Smad1 (SMAD family member 1)
- Snx10 (sorting nexin 10)
- Sst (somatostatin)
- Trim50 (tripartite motif-containing 50)

Gene set: MP_ABNORMAL_GASTRIC_PARIETAL_CELL_MORPHOLOGY
any structural anomaly of the gastric acid producing epithelial cells that are distributed throughout the length of the gastric gland
Exact source: MP:0004139
